Regulator (lncRNA or gene): miR-383-5p
Species: Homo sapiens
Database: LncTarD

Negatively regulated targets (1):
- TMPO-AS1 (TMPO antisense RNA 1): Lung adenocarcinoma, sponge, cancer progression(+); PMID 32062549
